# puncta

Organism: Homo sapiens
Source: Harmonizome dataset GeneRIF Biological Term Annotations
Set type: biological term
Association: gene-biological term associations from literature-supported statements describing functions of genes
Measurement: association by literature curation

Genes (14):
APC, ATG9A, ATP2A2, CTNNB1, DGKD, KSR2, MAP1LC3A, ORAI1, PPP3CA, PTPN1, SH3GLB1, STIM1, ULK1, WIPI1
